Organism: Homo sapiens
Source: Harmonizome dataset GO Biological Process Annotations 2025
Set type: biological process
Association: gene-biological process associations from curated gene annotations
Measurement: association by literature curation

Genes (44):
ABL1, AMOT, APOA1, ARHGEF10, ARHGEF10L, ARHGEF15, ARHGEF5, CARMIL1, CCDC88A, CCN2, CD47, CDC42, EPHA1, EVL, FERMT2, FHOD1, GPR65, ITGB1BP1, LIMCH1, LIMK1, LPAR1, MYOC, NF2, NRP1, PFN2,
PKN1, PPM1E, PPM1F, PXDN, RAPGEF3, RGCC, RHOA, RHOC, RNASE1, ROCK2, S100A10, SERPINF2, SFRP1, SORBS3, SYNPO2L, TESK1, TGFB3, TGFBR1, TPM1

Set: positive regulation of stress fiber assembly
Any process that activates or increases the frequency, rate or extent of the assembly of a stress fiber, a bundle of microfilaments and other proteins found in fibroblasts. (Gene Ontology, GO_0051496)
Link: http://amigo.geneontology.org/amigo/term/GO:0051496
